Organism: Caenorhabditis elegans
Source: WormEnrichr library GO Biological Process AutoRIF Predicted zscore
Set type: genes predicted for the term from their co-expression with genes already linked to it

Genes (200):
bicd-1 dyf-7 F14B4.1 ldb-1 egl-44 lit-1 sup-37 scd-1 F43B10.1 T28D6.4 dlg-1 nhr-44 alg-1 ptrn-1 B0353.1 tlp-1 frm-7 cki-1 blmp-1 cst-1 set-19 faxc-1 C05A9.2 ifa-3 ttx-1
sma-9 apb-1 cutl-28 F33G12.6 ajm-1 T19C3.4 spc-1 sup-12 shn-1 nab-1 ham-2 cdh-9 dgn-1 tag-196 toca-1 smp-1 R03H10.2 lin-1 hlb-1 syd-9 igcm-3 unc-115 ceh-6 zfp-1 F10G8.8
atf-2 mig-10 ZK287.1 nsy-4 rho-1 B0198.3 unc-70 cbp-1 let-19 eva-1 din-1 C06B8.7 rig-1 F20C5.6 atf-6 F57G12.1 gldi-7 flcn-1 C02B10.3 nsy-1 plx-2 hlh-30 lin-59 dmd-7 pha-4
lgl-1 unc-112 T13C2.3 frm-2 pptr-1 unc-73 wrk-1 chd-7 elt-3 pes-4 dys-1 vab-3 nhr-43 ftt-2 F07C6.4 let-526 let-60 dep-1 casc-3 dsh-1 aqp-2 unc-83 lron-11 hpk-1 apl-1
rhgf-2 ttyh-1 vab-9 madd-2 cey-1 afd-1 T02E9.5 tsp-14 kal-1 F52G3.1 mab-31 F53B3.5 ceh-48 F38B6.6 vab-23 C16H3.3 efn-2 ptp-1 M03D4.4 ptp-3 C05E11.3 F57A8.1 zag-1 pmk-3 T19C4.1
sax-3 ceh-20 tmc-2 K09F5.6 dpy-21 W03G11.4 bed-2 arrd-25 prkl-1 attf-4 somi-1 tag-278 lin-17 C35E7.4 nlr-1 agr-1 pros-1 magu-2 B0286.1 egl-5 ncam-1 lrch-1 ncx-3 jmjd-3.1 miz-1
bam-2 T09B4.5 F54E4.3 sem-4 ttbk-7 tsp-17 dpy-27 irx-1 mec-8 fln-2 ddr-2 Y64G10A.7 chts-1 syg-2 tmem-184 iff-2 W06H8.6 F47G4.4 F26F12.3 gid-2 C17H11.6 grdn-1 egl-30 sdn-1 elt-6
mig-15 asd-2 F14B8.5 sym-2 cwn-2 pat-9 rsbp-1 inx-5 daf-19 ddr-1 Y67D8C.9 unc-6 C11E4.6 osg-1 sdpn-1 unc-5 ebax-1 hbl-1 magu-4 clc-6 R148.5 syd-2 atgp-1 F11D5.1 dip-2

Gene list: regulation of canonical Wnt signaling pathway (GO:0060828)
